Organism: Homo sapiens
Source: Human Phenotype Ontology gene annotations

Genes with this phenotype in their diseases (3):
- DOT1L (DOT1 like histone lysine methyltransferase): Nil-Deshwar neurodevelopmental syndrome (OMIM:621265, 2/5)
- FGFR3 (fibroblast growth factor receptor 3): Achondroplasia (ORPHA:15, frequent)
- PPIB (peptidylprolyl isomerase B): osteogenesis imperfecta type 9 (OMIM:259440, 1/1)

Phenotype: Hip joint hypermobility
Identifier: HP:0045087
Parent terms: is a Abnormal hip joint morphology; is a Large joint hypermobility
